Organism: Homo sapiens
Source: miEAA, miRWalk Diseases mature

microRNAs (10):
hsa-miR-181a-5p hsa-miR-203a-3p hsa-miR-92a-3p hsa-miR-19a-3p hsa-miR-19b-3p hsa-miR-106b-5p hsa-miR-181b-5p hsa-miR-93-5p hsa-miR-25-3p hsa-miR-32-5p

microRNA set: Monoclonal Gammopathy of Undetermined Significance
